microRNA set: AHSG
Species: Homo sapiens
Database: miEAA, NPInter mature

microRNAs (24):
- hsa-miR-522-3p
- hsa-miR-1827
- hsa-miR-621
- hsa-miR-154-3p
- hsa-miR-500a-3p
- hsa-miR-4277
- hsa-miR-513a-3p
- hsa-miR-4269
- hsa-miR-29a-3p
- hsa-miR-506-3p
- hsa-miR-521
- hsa-miR-607
- hsa-miR-27a-3p
- hsa-miR-520g-3p
- hsa-miR-3065-3p
- hsa-miR-1276
- hsa-miR-29c-3p
- hsa-miR-224-3p
- hsa-miR-335-3p
- hsa-miR-520h
- hsa-miR-27b-3p
- hsa-miR-29b-2-5p
- hsa-miR-487a-3p
- hsa-miR-124-3p
